Organism: Homo sapiens
Source: GenCC gene-disease validity submissions

Genes (1):
- FBXO31 (F-box protein 31): limited (autosomal recessive, Ambry Genetics); strong (autosomal recessive, PanelApp Australia) PMID:24623383 PMID:35019165

Disease: intellectual disability, autosomal recessive
Identifier: MONDO:0100597
